# A-204176

Organism: Homo sapiens
Source: Probes & Drugs

Targets (5):
- ADRA1B (adrenoceptor alpha 1B): biochemical pActivity 5.33
- ADRA1A (adrenoceptor alpha 1A): biochemical pActivity 6.71
- ADRA2A (adrenoceptor alpha 2A): biochemical pActivity 6.98
- ADRA1D (adrenoceptor alpha 1D): biochemical pActivity 5.8
- ADRA2B (adrenoceptor alpha 2B): biochemical pActivity 6.17
